Organism: Mus musculus
Source: Alliance of Genome Resources disease annotations
Evidence codes: IEA electronic annotation

Associated genes (1):
- Atp5mk (ATP synthase membrane subunit k): implicated via orthology, IEA based on ATP5MK (Hsa)

Disease: mitochondrial complex V (ATP synthase) deficiency nuclear type 6
A mitochondrial complex V (ATP synthase) deficiency characterized by episodic regression of gross motor skills beginning in early childhood that has material basis in homozygous or compound heterozygous mutation in the ATP5MD gene on chromosome 10q24.33.
Identifier: DOID:0111749
Synonyms: MC5DN6; MITOCHONDRIAL COMPLEX 5 (ATP SYNTHASE) DEFICIENCY, NUCLEAR TYPE 6; mitochondrial complex V deficiency, nuclear type 6
Parent terms: is a mitochondrial complex V (ATP synthase) deficiency
